Organism: Mus musculus
Source: miEAA, miRTarBase mature

microRNAs (9):
mmu-miR-155-5p, mmu-miR-7007-3p, mmu-miR-881-3p, mmu-miR-466f-3p, mmu-miR-669c-3p, mmu-miR-466q, mmu-miR-3470a, mmu-miR-467f, mmu-miR-6970-3p

microRNA set: Wbp1l
